# positive regulation of DNA-templated DNA replication

Organism: Macaca mulatta
Source: Gene Ontology annotations
Aspect: biological process
Evidence codes: IEA electronic annotation

Any process that activates or increases the frequency, rate or extent of DNA-templated DNA replication.

Genes annotated directly (1):
- AGER (advanced glycosylation end-product specific receptor): involved in, IEA

Further genes annotated to more specific terms (9):
E2F8 CDC7 DBF4B CIZ1 INO80 SSBP1 E2F7 ATRX DBF4

Identifier: GO:2000105
Synonyms: positive regulation of DNA-dependent DNA replication
Parent terms: is a positive regulation of DNA replication; is a regulation of DNA-templated DNA replication
Regulates: positively regulates DNA-templated DNA replication
Child terms with annotated genes: positive regulation of nuclear cell cycle DNA replication (5); positive regulation of DNA-templated DNA replication initiation (1); positive regulation of DNA endoreduplication (2); positive regulation of mitochondrial DNA replication (1)
